Organism: Homo sapiens
Source: Harmonizome dataset CCLE Cell Line Gene Mutation Profiles
Set type: cell line
Association: gene-cell line associations by mutation of gene in cell line
Measurement: gene mutation by hybrid capture sequencing

Genes (91):
- MARK4 (microtubule affinity regulating kinase 4)
- PIK3C2G (phosphatidylinositol-4-phosphate 3-kinase catalytic subunit type 2 gamma)
- GRIA3 (glutamate ionotropic receptor AMPA type subunit 3)
- ZNF497 (zinc finger protein 497)
- MLLT3 (MLLT3 super elongation complex subunit)
- IGF1R (insulin like growth factor 1 receptor)
- PSKH2 (protein serine kinase H2)
- ALPK2 (alpha kinase 2)
- MAML3 (mastermind like transcriptional coactivator 3)
- KLK7 (kallikrein related peptidase 7)
- NCAM1 (neural cell adhesion molecule 1)
- CSMD3 (CUB and Sushi multiple domains 3)
- RAPGEF2 (Rap guanine nucleotide exchange factor 2)
- REM1 (RRAD and GEM like GTPase 1)
- MLF1 (myeloid leukemia factor 1)
- ZBTB16 (zinc finger and BTB domain containing 16)
- NIN (ninein)
- CEP43 (centrosomal protein 43)
- MAPKBP1 (mitogen-activated protein kinase binding protein 1)
- WNK4 (WNK lysine deficient protein kinase 4)
- TP53 (tumor protein p53)
- MPPED2 (metallophosphoesterase domain containing 2)
- NPR1 (natriuretic peptide receptor 1)
- TXK (TXK tyrosine kinase)
- BCL6 (BCL6 transcription repressor)
- TSC2 (TSC complex subunit 2)
- ETV1 (ETS variant transcription factor 1)
- CDK17 (cyclin dependent kinase 17)
- ERCC6 (ERCC excision repair 6, chromatin remodeling factor)
- GUCY2C (guanylate cyclase 2C)
- ROS1 (ROS proto-oncogene 1, receptor tyrosine kinase)
- KTN1 (kinectin 1)
- DPYD (dihydropyrimidine dehydrogenase)
- CHD1 (chromodomain helicase DNA binding protein 1)
- RECQL4 (RecQ like helicase 4)
- NR1H2 (nuclear receptor subfamily 1 group H member 2)
- GSK3B (glycogen synthase kinase 3 beta)
- FGFR3 (fibroblast growth factor receptor 3)
- MAML2 (mastermind like transcriptional coactivator 2)
- TCF21 (transcription factor 21)
- AKAP9 (A-kinase anchoring protein 9)
- EIF3H (eukaryotic translation initiation factor 3 subunit H)
- TRIM67 (tripartite motif containing 67)
- CLTCL1 (clathrin heavy chain like 1)
- RB1 (RB transcriptional corepressor 1)
- COPS5 (COP9 signalosome subunit 5)
- CACNA1F (calcium voltage-gated channel subunit alpha1 F)
- DYRK2 (dual specificity tyrosine phosphorylation regulated kinase 2)
- RPS6KA5 (ribosomal protein S6 kinase A5)
- PIK3C3 (phosphatidylinositol 3-kinase catalytic subunit type 3)
- RPS6KL1 (ribosomal protein S6 kinase like 1)
- PKHD1 (PKHD1 ciliary IPT domain containing fibrocystin/polyductin)
- FLI1 (Fli-1 proto-oncogene, ETS transcription factor)
- NEK3 (NIMA related kinase 3)
- PORCN (porcupine O-acyltransferase)
- BCR (BCR activator of RhoGEF and GTPase)
- STK31 (serine/threonine kinase 31)
- KDM5A (lysine demethylase 5A)
- TTN (titin)
- NCOA3 (nuclear receptor coactivator 3)
- LETM2 (leucine zipper and EF-hand containing transmembrane protein 2)
- OBSCN (obscurin, cytoskeletal calmodulin and titin-interacting RhoGEF)
- HNF1A (HNF1 homeobox A)
- CDH3 (cadherin 3)
- COQ8A (coenzyme Q8A)
- PRKDC (protein kinase, DNA-activated, catalytic subunit)
- LAMA1 (laminin subunit alpha 1)
- NRK (Nik related kinase)
- PCM1 (pericentriolar material 1)
- STAT6 (signal transducer and activator of transcription 6)
- VEGFC (vascular endothelial growth factor C)
- ILK (integrin linked kinase)
- TNFRSF17 (TNF receptor superfamily member 17)
- TP63 (tumor protein p63)
- HMGA2 (high mobility group AT-hook 2)
- CREB3L2 (cAMP responsive element binding protein 3 like 2)
- TRIM36 (tripartite motif containing 36)
- TTBK1 (tau tubulin kinase 1)
- PPARG (peroxisome proliferator activated receptor gamma)
- EXT1 (exostosin glycosyltransferase 1)
- PCDH15 (protocadherin related 15)
- NOTCH2 (notch receptor 2)
- RASGRF1 (Ras protein specific guanine nucleotide releasing factor 1)
- GUCY1A2 (guanylate cyclase 1 soluble subunit alpha 2)
- NUP214 (nucleoporin 214)
- NR3C1 (nuclear receptor subfamily 3 group C member 1)
- ADAM17 (ADAM metallopeptidase domain 17)
- AKAP12 (A-kinase anchoring protein 12)
- DDR1 (discoidin domain receptor tyrosine kinase 1)
- LRP1 (LDL receptor related protein 1)
- WNK3 (WNK lysine deficient protein kinase 3)

Gene list: CORL51
disease: carcinoma, lung small cell (Cell Line Ontology, CLO_0002593)
